Cell type: Central memory T cell, Brain, Merkel Cell Carcinoma
Species: Homo sapiens
Database: CellMarker 2.0
Cell Ontology: CL:0000813
Papers: Predominance of Central Memory T Cells with High T-Cell Receptor Repertoire Diversity is Associated with Response to PD-1/PD-L1 Inhibition in Merkel Cell Carcinoma. Clinical cancer research : an official journal of the American Association for 2020 (PMID 31932494)
Tissue: Brain
Condition: Merkel Cell Carcinoma

Marker genes (1):
- CD27 (CD27 molecule): experiment (PMID 31932494)
